Disease: Amelogenesis Imperfecta, Type IB
Species: Homo sapiens
Database: DisGeNET, all sources
UMLS: C0399368
Class: Disease or Syndrome

Score 0.3 or more (1):
- ENAM (enamelin)

Score below 0.1, mostly text-mined (5):
AMBN CYP2D7 CYP2D6 IL2 LOC107987479
